Curated Gene Ontology annotations of one organism
Evidence codes: EXP inferred from experiment

periplasmic space (cellular component, GO:0042597)
- mrpX (Methionine-rich peptide X): located in, EXP PMID:25968643

Organism: Azospira oryzae PS
